pICln-Sm protein complex
Homo sapiens, miEAA, miRPathDB GO Cellular component mature

microRNAs (1):
- hsa-miR-4743-5p
